Organism: Homo sapiens
Source: ChEA3 tissue library, osteoblast
Content: genes co-expressed with the factor in samples of this tissue

Co-expressed genes (300):
PHLDB1, ZNF767P, FHIP1B, INTS3, ZNF862, CCNL2, FHIP2B, RBM5, MBD1, STK36, ZNF276, AHSA2P, MSL1, TMEM175, PKD1P6, CLK2, ZNF251, STX16, TUBGCP6, ADCY6, RP4-800G7.2, DGKQ, CRAMP1, ARHGEF17, ABCC10,
LENG8, TMEM63A, SPPL2B, CATSPERH, WWC3, PHKA2, SLC12A4, MZF1, OGT, SFSWAP, D2HGDH, SUPT7L, ACAP3, PKD1, DMWD, CROCC, NSUN5P1, MAN2C1, CICP14, GLI4, RPL32P3, GPT, CSAD, NBPF15, TTLL3,
IDUA, LZTR1, TNRC18, AGAP5, ADAMTS13, PHYKPL, KHNYN, GABBR1, ABCC5, PACS2, PKD1P1, QRICH2, PLXNB2, MUM1, RBM39, FLYWCH1, RSRP1, RP11-958N24.1, LDLRAD2, APBB3, SEC31B, TBC1D20, ADAMTS10, CD27, LUC7L,
CNOT12, EZH1, MBD6, CLDN15, CAMTA2, TNRC6A, BTBD19, WASH5P, EME2, AP000347.2, NPIPA1, NISCH, SLC35E2B, GBA2, TEN1-CDK3, POGZ, RBM6, TTC17, ACAD11, AP1G2, ZNF692, FAM193B, NRBP2, EP400P1, LPAR2,
PIGG, NBPF11, PRPF40B, MICALL2, RGL4, LCAT, DMPK, PAN2, FAM156A, RP11-793H13.10, CREBZF, AC138969.4, ZSWIM8, MST1, VPS9D1, HSF4, DCAF8, RP11-5A19.5, ARSA, LRP10, NXF1, KLC1, TEP1, MAPK8IP3, RBM33,
ZNF550, NPIPB5, RP5-966M1.6, ZNF514, ERBB2, ZNF337, RP4-583P15.15, LHX4, STAG3, ZNF577, ENTPD4, ZNF224, SPIN2A, GNB3, TM9SF4, GIGYF1, PTPRM, IL18BP, VPS26B, FNBP4, HDAC7, TBC1D3L, NEK9, CEP164, GCNA,
INPPL1, TEPSIN, MMP25, TRPM4, SLC25A27, PLA2G6, TNS2, WDR27, LAMB2, EIF4G3, DUSP8P5, KMT2B, INHA, DVL3, AF011889.5, AGAP6, YJEFN3, TECPR1, AKAP17A, SMARCD3, HSPG2, PILRB, ZNF211, CDC42BPB, RP11-949J7.8,
PPIL2, LTBP3, AHDC1, R3HDM2, SYNGAP1, RP11-1212A22.1, RP11-419C5.2, STAG3L2, ZNF512B, CCNL1, MRC2, USP20, WDR91, MXRA8, UVSSA, MATCAP1, HECTD4, DCAF5, SKI, ACIN1, OSBPL7, TMPRSS9, SETD1B, UBE2G2, SLC26A10P,
DTX3, PLXNA3, NUMBL, TTC14, HERC2P2, TAF1C, ZBTB40, PIP5K1C, NCKAP5L, CCDC78, KIFC2, ADCY10P1, AGAP4, SLC12A9, IFFO1, LIME1, COL16A1, VPS39, SRSF11, ZNF248, CBLN3, BAZ2A, GOLGA8B, RNF207, USP40,
NPDC1, MOB3C, DOCK6, HCN3, SUDS3, GGT7, MAU2, SIDT2, SNX19, S100A1, KDM2A, NBPF8, SS18, CES4A, RHBDF1, RP11-274B21.3, PLXNA1, NPR2, MARVELD1, SH2B1, TTC7A, PCF11, GOPC, NCSTN, LTB4R2,
SUSD6, CBFA2T2, TESK1, ATP13A1, RNF146, FAN1, SRRM2, ANKRD13B, ASIC3, PLXNB1, MEGF8, SRGAP2, C4A, PHF8, CALML6, GON4L, ACCS, THBS3, HERC2P9, PPIEL, ZGLP1, MTHFSD, TMEM80, HDAC10, GORASP1,
MST1P2, ZNF302, PABPC1L, RHBDL1, RP11-574K11.31, ZBTB22, IZUMO4, NDST2, LMBR1L, HOOK2, CALCOCO1, RP13-104F24.1, FYRD1, CH17-472G23.4, SIN3B, SLC27A3, PNISR, MNT, HEG1, ZBTB48, BEST4, POMT1, EDA2R, RPS4XP16, TAFAZZIN

Transcription factor: ZNF783 (zinc finger protein 783)
